Organism: Xenopus tropicalis
Source: Alliance of Genome Resources disease annotations
Evidence codes: IEA electronic annotation

Associated genes (4):
- cnbp (CCHC-type zinc finger nucleic acid binding protein): implicated via orthology, IEA based on CNBP (Dme), CNBP (Hsa), GIS2 (Sce)
- mbnl1 (muscleblind like splicing regulator 1): implicated via orthology, IEA based on mbl (Dme)
- mbnl2 (muscleblind-like splicing regulator 2): implicated via orthology, IEA based on mbl (Dme)
- mbnl3 (muscleblind-like splicing regulator 3): implicated via orthology, IEA based on mbl (Dme)

Disease: myotonic dystrophy type 2
A myotonic disease that is characterized by myotonia and progressive, proximal muscle wasting and weakness affecting the skeletal and smooth muscles of the neck, shoulders, elbows and hips and has material basis in the autosomal dominant inheritance of the CNBP (ZNF9) gene containing an expansion of a CCTG repeat in intron one.
Identifier: DOID:0050759
Synonyms: proximal myotonic dystrophy; proximal myotonic myopathy; Ricker disease; Ricker syndrome
Parent terms: is a myotonic disease
